ARX (aristaless related homeobox)
Homo sapiens, ChEA3 tissue library, heart

Content: genes co-expressed with the factor in samples of this tissue

Co-expressed genes (300):
CLCN1, ITIH6, ATP2A1, CACNG1, MYBPC2, LRRC30, AGBL1, TNNC2, MYL11, PPDPFL, AMPD1, MYH1, TNNI2, IGFN1, MYH2, MYF6, PPP1R27, MYL1, SMTNL1, CACNA1S, TMOD4, NEB, MYBPC1, RYR1, MYLK2,
PRKAG3, LBX1, ART1, TP63, SH2D1B, UCP3, DUSP29, CIMIP2B, NOS1, PFKFB1, ATP2B2, STAC3, ARPP21, PRKCQ, SCN4A, SIX1, PADI2, SLC36A2, KLHL40, BOLL, RP11-259P15.4, LRRC3B, RP11-390M11.1, TMEM52, SALL4P7,
SLAMF6P1, MYOZ1, SLC8A3, UNC13C, NEURL1, CALML6, CA3, TNNT3, FHL3, CHRNA10, USP6, MYH3, RP5-966M1.6, RP11-46I8.4, MYH8, FGF6, KRT18P62, KCNA7, MYOZ3, CHRND, ANKRD23, TBX15, ADCY2, TMEM233, PLCD4,
ADARB2, PA2G4P3, BIN1, RP11-345K20.2, HNRNPA1P66, ASB5, HSPA8P6, FBP2, YIPF7, PHKA1P1, KIAA0408, RBM22P1, ANKRD39, DDIT4L, JPH1, ALX4, TNNT1, CASTOR3P, AGMAT, MSTN, PYGM, RP11-730A19.5, ITGB6, ATP1B4, SNRPGP4,
SLN, MYOT, RP11-18B3.3, DENND2C, AF121897.4, CASQ1, VGLL2, MFSD1P1, CACNB1, BEST3, RP11-1042B17.2, TRIM72, MYH15, FAM181A, ACTN3, AC096664.2, MYF5, HNRNPA1P70, STAG3, SERBP1P6, CDHR4, CXCR6, CNKSR1, GBX1, AC017028.1,
RPL18AP3, KERA, RP5-1087E8.2, KRT42P, AQP4, RHOBTB1, CDH20, PAX7, ELOCP33, TSPYL6, KCNT1, PHKA1, ZIC4, RYR3, CLTCL1, ABLIM2, CASTOR2, RPL13AP5, PAX3, SDAD1P4, RP11-259G18.2, CCR9, DIRAS2, ATP1A4, CCNL2P1,
HDAC4, SIX4, CAPN3, LSMEM1, MYOD1, KRTAP9-6, KLHL41, MYOG, AC069542.1, APOL5, RPS2P46, CHRNB1, KLHL33, SYCP1, TMEM38A, SPATA31G1, AC096949.1, CHAD, CTD-2540L5.9, AC013439.4, PDE4C, CTRC, RP11-497H16.5, MYLK4, RPL21P122,
FLT1P1, MAP2K6, MAMSTR, SLC38A4, ASB16, CFAP100, RPS6P20, PFKFB3, MSS51, DYRK1B, RP11-328L11.1, TMCO2, IL12RB2, CMBL, RPL18AP2, HYAL4, KRT17P4, PSMD10P2, SHROOM2P1, RP11-5N19.3, PCNT, EGF, RP11-64B16.2, MEGF10, AC004019.10,
AL354828.2, RP11-528A10.2, RP11-2I17.1, MYOC, CTD-2265D6.2, RP11-346I3.2, CNNM3, ITGAD, MSANTD1, OR10AD1, RP11-368J22.2, KNOP1P4, RBM22P2, IAPP, SYPL2, CTD-2146O16.1, RP5-961K14.2, DEPTOR, C14orf39, RNF157, AC016712.1, ASB4, TMEM14EP, RASA4B, RP13-198D9.4,
RPS27P1, IGHVII-28-2, IL23R, ANGPTL7, FLYWCH1P1, RP11-1348G14.1, AC073072.1, AMPD3, MRPS21P7, KCNS3, FEM1A, OSBPL6, RAPSN, IGHVII-44-3, KIAA1217, ASB12, CSTL1, AL353898.1, DUSP13B, LINGO4, STH, GTF2IP11, AC111200.2, AC074019.2, MGC2752,
GS1-410F4.5, TRIM7, IGHVII-20-3, CTB-134H23.3, RASA4, GDA, GPD1, FAM184B, BCL9P1, RP3-340B19.5, DDX3P1, AC005086.1, MAPT, GHR, CTD-2651B20.5, PKNOX2, CFAP107, UNGP1, AL132640.1, MEF2C, HSPA2, ZBTB16, IZUMO2, KLHL34, CTC-543D15.1,
RP11-486O13.5, CD22, TERB1, NT5C1A, SH2B2, SPDYE10, USF3, LCN8, AC004953.1, COL4A3, AC107081.1, MAPK12, AL645728.1, RP11-1023L17.2, CDH18, AC008914.1, AC092933.4, VSIG1, RP11-392A14.9, BNIP3P37, MRLN, HJV, SLC16A10, CTC-224D3.1, AC136352.3
